# ELF3 (E74 like ETS transcription factor 3)

Organism: Homo sapiens
Source: ChEA3 tissue library, innate immunity
Content: genes co-expressed with the factor in samples of this tissue

Co-expressed genes (300):
RIPPLY3, BBIP1, AGGF1P8, RPSAP36, TLL2, ZNF599, OAZ3, FUT2BP, FXYD3, NRIP2, CCDC32, RP11-648O15.1, CLDND2, RPS2P45, COA1, MARK2P4, VRTN, CDH15, RP1, AC011330.5, ACSM3, RP11-161H23.8, ARHGAP42P5, BMS1P17, LRRC74B,
AMER3, MRPS17P1, ADAMTS6, SCNN1A, AL132640.1, DSG1, RP11-333E13.4, RP11-15B24.5, CTCFL, CEACAMP3, ZBTB24, ADH1C, AC233755.2, PABPC1P6, OFCC1, FAM27D1, OR1E1, PABPC1P12, CTD-2350C19.5, RP13-1056D16.2, RP11-156G14.6, RP11-452D2.2, RP11-1217F2.22, AC093166.2, PABPC1P13,
RP11-10F11.3, PABPC1P8, OR4C9P, PABPC1P9, RP11-201O14.1, IGHV3-20, CTC-352P4.1, UBTFL5, CTD-3018O17.5, RP11-314N13.10, AL355480.1, CTD-2611O12.6, PSMD10P1, AC002310.10, RP11-395P16.1, RP11-241F15.1, CRYBA1, BCO1, ACSM1, RP11-674I16.2, PCNAP3, FAM218A, RP11-93I21.2, CRIPTO, XXBAC-B33L19.15,
RPL23AP75, LIPE, DYDC1, RP11-737O24.3, DMRT1, RP11-822E23.6, EEF1DP1, MTND5P19, CFL1P5, PLIN1, IGKV3-11, RNPS1P1, SETP10, PLA2G4D, NPAP1P2, PROX2, MTND5P9, NRAP, RPS3AP44, UBTFL1, FDPSP8, ZSCAN12, TBC1D29P, ZMYM1, EML6,
LRRC37A11P, HSPE1P27, GLRA1, DNAJC22, CFAP100, CIAO3, PDE6A, ELK4, PSMC1P5, ZDHHC23, ZYG11A, RBM11, AP4M1, ACTL11P, ICA1L, KB-1027C11.4, ARL9, CCDC198, C12orf42, RASSF6, ATP1A4, AC004381.8, KCNA7, RP11-345P4.6, PGBD1,
RP11-44D5.1, TTC21A, STIM1, EYS, TAMM41, PABPC1L2A, LLNLR-285B5.1, GLYATL1P2, RP11-159F24.2, CTD-2616J11.11, RPS20P22, C4BPA, PIGL, OPRD1, SLC36A2, CATSPERG, DIPK2B, MAGEA10, SLC52A3, ZNF99, FER1L5, PAEP, SEC14L6, SHISAL2A, AC136289.1,
IGKV3D-11, SMIM31, UBTFL9, CRYZL1, CLEC3A, AC016712.1, ADAM29, NOL9, HMGB1P39, ZNF136, SPATA31C1, ZNF566, ZNF114, IGKJ1, DDX6P2, RPL39P36, RGN, RP11-339B9.1, RP11-61D1.3, HNF4A, USHBP1, LDHAL6A, MDH1B, ZNF549, ELOCP33,
KIR3DX1, TRIM61, ZNF33B, ACSM2B, SLC6A14, AC009961.5, MIXL1, ALG1L1P, FBXO5, ASPA, HSD11B1L, RNF222, IGKJ3, PLPP2, CCDC38, GLRA3, CTRC, IGKJ5, GS1-124K5.2, AC009060.2, DDX50P1, HSD17B2, ELAPOR1, ZNF626, DUX4L45,
CEACAM5, TENT5C, IGHV3-43, SACK1F, RP11-44F14.1, GALNT15, FABP2, SERPINA10, STX16-NPEPL1, PHYHD1, RPSAP76, RHD, PANO1, GALR1, HEATR4, CEP104, ZNF493, PLIN5, RPL9P3, IGHEP2, FRMD1, RP11-694O4.1, RP11-617J18.1, RDH16, EGFL8,
TSPAN19, OR7A17, ABCB1, AL353662.1, FBXO7, GALNTL5, CTD-2207O23.12, BCO2, SIAH3, IGKJ4, ERCC5, SUGP1, FAM151B, CCL16, RP11-16E23.4, RP11-551L14.4, CACNA1I, DFFB, RP11-154D6.2, TBC1D26, MS4A10, C6orf141, CATSPER2P1, SPATA31G1, MORN3,
EFCAB3, ERVMER34-1, RP11-104G3.2, ZIK1P1, MYPN, MYO3B, FOXL2NB, SUCLG2P4, DRC8, CTA-313A17.2, WDR72, CD160, NANOG, CIMIP5, STMND1, CTD-2192J16.17, PYGM, NUP54, TTPAL, CYP2B6, C8orf44, PKD2L2, ZNF440, C1orf167, BCAM,
CHMP1B2P, ZNF396, LGI1, ADGRD2, SMIM10, MEIOC, SPATA4, SLC19A4P, GVQW1, CNGA1, ABHD1, CHP2, SCTR, ATP5MGL, CTD-2521M24.4, SGO1, ANGPT2, ANKAR, IARS2P1, TPD52L1, FGD3, C7, DUX4L31, DLEU1, ZNF726
